# PD049693

Organism: Homo sapiens
Source: Probes & Drugs

Targets (15):
- PKM (pyruvate kinase M1/2): biochemical pActivity 4.8
- MAPK1 (mitogen-activated protein kinase 1): biochemical pActivity 6.8
- PMP22 (peripheral myelin protein 22): biochemical pActivity 4.67
- DDC (dopa decarboxylase): inhibitor
- LMNA (lamin A/C): biochemical pActivity 4.8
- CYP3A4 (cytochrome P450 family 3 subfamily A member 4): biochemical pActivity 4.6
- BLM (BLM RecQ like helicase): biochemical pActivity 8.49
- NFKB1 (nuclear factor kappa B subunit 1): biochemical pActivity 6.85
- CHRM1 (cholinergic receptor muscarinic 1): biochemical pActivity 5.82
- KDM4E (lysine demethylase 4E): biochemical pActivity 4.65
- PHKA2 (phosphorylase kinase regulatory subunit alpha 2): biochemical pActivity 5.0
- ABAT (4-aminobutyrate aminotransferase): biochemical pActivity 6.43
- CYP1A2 (cytochrome P450 family 1 subfamily A member 2): biochemical pActivity 4.9
- ALOX15 (arachidonate 15-lipoxygenase): biochemical pActivity 4.9
- MAPT (microtubule associated protein tau): biochemical pActivity 4.65
